Organism: Mus musculus
Source: Mouse Genome Informatics, Mammalian Phenotype annotations of single-gene genotypes

Genes whose perturbation gives this phenotype (5):
- Brd2 (bromodomain containing 2): Brd2<em1(IMPC)Wtsi>/Brd2<em1(IMPC)Wtsi>
- Chtop (chromatin target of PRMT1): Chtop<tm1a(EUCOMM)Wtsi>/Chtop<tm1a(EUCOMM)Wtsi>
- Cirsr (corepressor of RBPJ and splicing regulator): Cir1<tm3a(KOMP)Wtsi>/Cir1<tm3a(KOMP)Wtsi>
- Col4a2 (collagen, type IV, alpha 2): Col4a2<em1(IMPC)Wtsi>/Col4a2<em1(IMPC)Wtsi>
- Ltap1 (lipid transport auxiliary protein 1): 4933434E20Rik<tm1a(EUCOMM)Wtsi>/4933434E20Rik<tm1a(EUCOMM)Wtsi>

Phenotype: absent costovertebral joint
one or more ribs are not connected to vertebra, where this connection is normally made
Identifier: MP:0013913
Synonyms: absent rib-vertebral column attachment; rib not connected to vertebra
Parent terms: is a abnormal costovertebral joint morphology
